congenital disorder of glycosylation type IIa
Rattus norvegicus, Rat Genome Database disease ontology annotations

A congenital disorder of glycosylation type II that has material basis in an autosomal recessive mutation of the MGAT2 gene on chromosome 14q21.3.

Identifier: DOID:0070253
Synonyms: Alkuraya syndrome; carbohydrate-deficient glycoprotein syndrome, type 2; carbohydrate-deficient glycoprotein syndrome, type II; CDG2A; CDG IIA; CDGIIA
Parent terms: is a congenital disorder of glycosylation type II; is a autosomal recessive disease; is a Metabolic Bone Diseases
Evidence codes: ISO sequence orthology; ISS sequence or structural similarity

Genes annotated directly (1):
- Mgat2 (alpha-1,6-mannosyl-glycoprotein 2-beta-N-acetylglucosaminyltransferase): ISO from CTD; ISO from OMIM; ISO from ClinVar PMID:22105986; 1 more
